GO term: positive regulation of GABA catabolic process
Species: Saccharomyces cerevisiae S288C
Database: Gene Ontology annotations
Description: Any process that activates or increases the frequency, rate or extent of gamma-aminobutyric acid catabolic process.
Identifier: GO:1901717
Synonyms: activation of 4-aminobutanoate catabolic process; activation of 4-aminobutanoate catabolism; activation of 4-aminobutyrate catabolic process; activation of 4-aminobutyrate catabolism; activation of GABA catabolic process; activation of GABA catabolism
Parent terms: is a positive regulation of catabolic process; is a positive regulation of amino acid metabolic process; is a positive regulation of small molecule metabolic process; is a regulation of GABA catabolic process
Regulates: positively regulates GABA catabolic process
Aspect: biological process
Evidence codes: IMP mutant phenotype

Genes annotated directly (1):
- DAL81 (Dal81p): involved in, IMP PMID:2406136
